6q terminal deletion syndrome ORPHA:75857
Homo sapiens, Enrichr library Orphanet Augmented 2021

Set type: genes associated with a disease
Resource: http://www.orphadata.org/

Genes (101):
- SETDB2 (SET domain bifurcated histone lysine methyltransferase 2)
- USP16 (ubiquitin specific peptidase 16)
- NIT2 (nitrilase family member 2)
- TRMT13 (tRNA methyltransferase 13)
- ZDHHC6 (zDHHC palmitoyltransferase 6)
- SPG11 (SPG11 vesicle trafficking associated, spatacsin)
- MIOS (meiosis regulator for oocyte development)
- CCNT2 (cyclin T2)
- KLHL20 (kelch like family member 20)
- RBM39 (RNA binding motif protein 39)
- ZNF75D (zinc finger protein 75D)
- SRSF5 (serine and arginine rich splicing factor 5)
- MCEE (methylmalonyl-CoA epimerase)
- PEX2 (peroxisomal biogenesis factor 2)
- TRMO (tRNA methyltransferase O)
- SNX14 (sorting nexin 14)
- NBPF12 (NBPF member 12)
- OMA1 (OMA1 zinc metallopeptidase)
- ZNF18 (zinc finger protein 18)
- ACAD11 (acyl-CoA dehydrogenase family member 11)
- EXOC1 (exocyst complex component 1)
- ZNF266 (zinc finger protein 266)
- PUS10 (pseudouridine synthase 10)
- TARBP1 (tRNA guanosine 2 -O-methyltransferase TARBP1)
- NSUN6 (NOP2/Sun RNA methyltransferase 6)
- THOC1 (THO complex subunit 1)
- COMMD3 (COMM domain containing 3)
- PAN2 (poly(A) specific ribonuclease subunit PAN2)
- NBPF11 (NBPF member 11)
- HCFC2 (host cell factor C2)
- OGT (O-linked N-acetylglucosamine (GlcNAc) transferase)
- VPS52 (VPS52 subunit of GARP complex)
- MTRF1 (mitochondrial translation release factor 1)
- PPWD1 (peptidylprolyl isomerase domain and WD repeat containing 1)
- TTC14 (tetratricopeptide repeat domain 14)
- ERMARD (ER membrane associated RNA degradation)
- UBE4A (ubiquitination factor E4A)
- AGA (aspartylglucosaminidase)
- ANKRA2 (ankyrin repeat family A member 2)
- ZMYM6 (zinc finger MYM-type containing 6)
- TTC13 (tetratricopeptide repeat domain 13)
- ZNF700 (zinc finger protein 700)
- SEPSECS (Sep (O-phosphoserine) tRNA:Sec (selenocysteine) tRNA synthase)
- ANAPC4 (anaphase promoting complex subunit 4)
- NR2C1 (nuclear receptor subfamily 2 group C member 1)
- CRYGS (crystallin gamma S)
- FBXO4 (F-box protein 4)
- CEPT1 (choline/ethanolamine phosphotransferase 1)
- CDADC1 (cytidine and dCMP deaminase domain containing 1)
- TENT2 (terminal nucleotidyltransferase 2)
- CYP2R1 (cytochrome P450 family 2 subfamily R member 1)
- MED23 (mediator complex subunit 23)
- FAM120B (family with sequence similarity 120 member B)
- TMEM50B (transmembrane protein 50B)
- RBM45 (RNA binding motif protein 45)
- RBM5 (RNA binding motif protein 5)
- ZSCAN26 (zinc finger and SCAN domain containing 26)
- ORMDL1 (ORMDL sphingolipid biosynthesis regulator 1)
- UFL1 (UFM1 specific ligase 1)
- FAM114A2 (family with sequence similarity 114 member A2)
- IQCB1 (IQ motif containing B1)
- CLK1 (CDC like kinase 1)
- CLK4 (CDC like kinase 4)
- NGLY1 (N-glycanase 1)
- TRAPPC13 (trafficking protein particle complex subunit 13)
- AGAP5 (ArfGAP with GTPase domain, ankyrin repeat and PH domain 5)
- FBXO38 (F-box protein 38)
- TYW1 (tRNA-yW synthesizing protein 1 homolog)
- AP4B1 (adaptor related protein complex 4 subunit beta 1)
- UNC50 (unc-50 inner nuclear membrane RNA binding protein)
- HELQ (helicase, POLQ like)
- OSGEPL1 (O-sialoglycoprotein endopeptidase like 1)
- TMEM168 (transmembrane protein 168)
- ALG6 (ALG6 alpha-1,3-glucosyltransferase)
- SLC35A1 (solute carrier family 35 member A1)
- SLC35B3 (solute carrier family 35 member B3)
- C11orf65 (chromosome 11 open reading frame 65)
- INTS4 (integrator complex subunit 4)
- PMPCB (peptidase, mitochondrial processing subunit beta)
- AGAP6 (ArfGAP with GTPase domain, ankyrin repeat and PH domain 6)
- ADPRM (ADP-ribose/CDP-alcohol diphosphatase, manganese dependent)
- COG3 (component of oligomeric golgi complex 3)
- DRAM2 (DNA damage regulated autophagy modulator 2)
- HARS2 (histidyl-tRNA synthetase 2, mitochondrial)
- NOAZFP (nucleolar atypical zinc finger)
- ANKRD49 (ankyrin repeat domain 49)
- XPA (XPA, DNA damage recognition and repair factor)
- GOLGA1 (golgin A1)
- MFSD8 (major facilitator superfamily domain containing 8)
- PEX3 (peroxisomal biogenesis factor 3)
- TTC17 (tetratricopeptide repeat domain 17)
- USPL1 (ubiquitin specific peptidase like 1)
- TRAPPC11 (trafficking protein particle complex subunit 11)
- AASDH (aminoadipate-semialdehyde dehydrogenase)
- PRMT9 (protein arginine methyltransferase 9)
- PRPF39 (pre-mRNA processing factor 39)
- NHLRC3 (NHL repeat containing 3)
- ASTE1 (asteroid structure-specific endonuclease 1)
- ZNF337 (zinc finger protein 337)
- GORAB (golgin, RAB6 interacting)
- R3HCC1L (R3H domain and coiled-coil containing 1 like)
